# regulation of nitric-oxide synthase biosynthetic process

Organism: Homo sapiens
Source: Harmonizome dataset GO Biological Process Annotations 2023
Set type: biological process
Association: gene-biological process associations from curated gene annotations
Measurement: association by literature curation

Any process that modulates the frequency, rate or extent of the chemical reactions and pathways resulting in the formation of a nitric-oxide synthase enzyme. (Gene Ontology, GO_0051769)

Genes (14):
KDR, NOD2, CCL2, IL33, TLR9, FCER2, JAK2, TLR4, GSTP1, NAMPT, IFNG, SELENOS, EDN1, TLR2

Link: http://amigo.geneontology.org/amigo/term/GO_0051769
